# extrahepatic bile duct adenocarcinoma

Organism: Xenopus tropicalis
Source: Alliance of Genome Resources disease annotations
Evidence codes: IEA electronic annotation

An extrahepatic bile duct carcinoma that derives from epithelial cells of glandular origin.

Associated genes (4):
- bap1 (BRCA1 associated deubiquitinase 1): implicated via orthology, IEA based on BAP1 (Hsa)
- pbrm1 (polybromo 1): implicated via orthology, IEA based on PBRM1 (Hsa)
- rac1 (Rac family small GTPase 1): marker via orthology, IEA based on RAC1 (Hsa)
- slc7a5 (solute carrier family 7 member 5): marker via orthology, IEA based on SLC7A5 (Hsa)

Identifier: DOID:3495
Synonyms: adenocarcinoma of extrahepatic bile duct; extrahepatic cholangiocarcinoma; extrahepatic cholangiocarcinomas
Parent terms: is a extrahepatic bile duct carcinoma; is a bile duct adenocarcinoma
